microRNA set: mir-9853
Species: Sus scrofa
Database: miEAA, miRBase Family precursor

microRNAs (2):
- ssc-mir-9853-1
- ssc-mir-9853-2
